Gene list: PMC6075446-aging-10-101496-s007.xlsx-Supplemental Table 3-Supplemental Table 3 Up-regulated Collagen Genes Upon UV Exposure
Species: Homo sapiens
Database: Enrichr library Rummagene signatures
Study: PMC6075446
Set type: gene sets mined from supplementary tables of open-access papers
Resource: https://rummagene.com/

Labelled up (20):
COL12A1, COL13A1, COL14A1, COL15A1, COL1A1, COL1A2, COL28A1, COL3A1, COL4A1, COL4A2, COL5A1, COL5A2, COL6A1, COL6A2, COL6A3, COL6A6, COL8A1, COL8A2, COL9A2, COLEC12
